microRNA set: peptidyl-lysine desuccinylation (GO:0036049)
Species: Homo sapiens
Database: miEAA, GO Annotations indirect mature

microRNAs (1):
hsa-miR-335-5p
